Organism: Homo sapiens
Source: Enrichr library DisGeNET
Set type: genes associated with a disease
Resource: https://www.disgenet.org

Genes (16):
ISL1, FADD, DVL3, NOTCH1, ARHGAP31, RBPJ, STRA6, CRELD1, DOCK6, FN1, MMP21, EOGT, GATA4, GDF1, PKD1L1, DLL4

Gene list: Congenital atresia of pulmonary artery
